PMC3806867-pone.0077232.s004.xlsx-VENNTURE Gene List DOWN-13
Homo sapiens, Enrichr library Rummagene signatures

Study: PMC3806867
Set type: gene sets mined from supplementary tables of open-access papers
Resource: https://rummagene.com/

Labelled down (40):
- ACTN1 (actinin alpha 1)
- ADAMTS1 (ADAM metallopeptidase with thrombospondin type 1 motif 1)
- ALKAL2 (ALK and LTK ligand 2)
- ATL3 (atlastin GTPase 3)
- BIRC5 (baculoviral IAP repeat containing 5)
- CAV1 (caveolin 1)
- CAVIN1 (caveolae associated protein 1)
- CD44 (CD44 molecule (IN blood group))
- CDH2 (cadherin 2)
- DAGLB (diacylglycerol lipase beta)
- FGFRL1 (fibroblast growth factor receptor like 1)
- FOXD1 (forkhead box D1)
- GADD45A (growth arrest and DNA damage inducible alpha)
- HS3ST3A1 (heparan sulfate-glucosamine 3-sulfotransferase 3A1)
- IMPDH2 (inosine monophosphate dehydrogenase 2)
- JAG2 (jagged canonical Notch ligand 2)
- JUN (Jun proto-oncogene, AP-1 transcription factor subunit)
- KCNIP3 (potassium voltage-gated channel interacting protein 3)
- LAD1 (ladinin 1)
- LAMC2 (laminin subunit gamma 2)
- LMCD1 (LIM and cysteine rich domains 1)
- LRIG1 (leucine rich repeats and immunoglobulin like domains 1)
- MAP6D1 (MAP6 domain containing 1)
- MT1X (metallothionein 1X)
- MT2A (metallothionein 2A)
- NT5DC2 (5'-nucleotidase domain containing 2)
- PITX1 (paired like homeodomain 1)
- SDC1 (syndecan 1)
- SFRP1 (secreted frizzled related protein 1)
- SLC43A3 (solute carrier family 43 member 3)
- SNAI2 (snail family transcriptional repressor 2)
- STMN3 (stathmin 3)
- TBC1D2 (TBC1 domain family member 2)
- TENT5B (terminal nucleotidyltransferase 5B)
- TGFBI (transforming growth factor beta induced)
- TGM2 (transglutaminase 2)
- TMEM158 (transmembrane protein 158)
- TRAM2 (translocation associated membrane protein 2)
- TUBB (tubulin beta class I)
- ZDHHC7 (zDHHC palmitoyltransferase 7)
